Organism: Homo sapiens
Source: miEAA, MNDR precursor

microRNAs (9):
- hsa-mir-192
- hsa-mir-21
- hsa-mir-214
- hsa-mir-29a
- hsa-mir-29b-1
- hsa-mir-29b-2
- hsa-mir-29c
- hsa-mir-30e
- hsa-mir-382

microRNA set: Renal fibrosis
